# brexanolone catabolic process (GO:0062175)

Organism: Homo sapiens
Source: miEAA, GO Annotations indirect mature

microRNAs (1):
hsa-miR-124-3p
